Organism: Homo sapiens
Source: Harmonizome dataset GO Molecular Function Annotations 2025
Set type: molecular function
Association: gene-molecular function associations from curated gene annotations
Measurement: association by literature curation

Genes (25):
- SLC39A3 (solute carrier family 39 member 3)
- SLC39A5 (solute carrier family 39 member 5)
- SLC39A2 (solute carrier family 39 member 2)
- SLC39A10 (solute carrier family 39 member 10)
- SLC11A2 (solute carrier family 11 member 2)
- SLC39A13 (solute carrier family 39 member 13)
- SLC39A14 (solute carrier family 39 member 14)
- SLC39A4 (solute carrier family 39 member 4)
- SLC30A5 (solute carrier family 30 member 5)
- SLC39A7 (solute carrier family 39 member 7)
- SLC30A2 (solute carrier family 30 member 2)
- SLC39A6 (solute carrier family 39 member 6)
- SLC30A7 (solute carrier family 30 member 7)
- SLC39A1 (solute carrier family 39 member 1)
- SLC39A8 (solute carrier family 39 member 8)
- SLC30A9 (solute carrier family 30 member 9)
- SLC30A4 (solute carrier family 30 member 4)
- SLC30A8 (solute carrier family 30 member 8)
- SLC30A1 (solute carrier family 30 member 1)
- SLC39A9 (solute carrier family 39 member 9)
- SLC39A12 (solute carrier family 39 member 12)
- SLC39A11 (solute carrier family 39 member 11)
- SLC30A6 (solute carrier family 30 member 6)
- SLC30A10 (solute carrier family 30 member 10)
- SLC30A3 (solute carrier family 30 member 3)

Gene set: zinc ion transmembrane transporter activity
Catalysis of the transfer of zinc (Zn) ions from one side of a membrane to the other. (Gene Ontology, GO_0005385)
Link: http://amigo.geneontology.org/amigo/term/GO:0005385
